PMC6522544-41467 2019 9937 MOESM5 ESM.xlsx-V MAX 01-Unnamed 0 MAX
Homo sapiens, Enrichr library Rummagene transcription factors

Study: PMC6522544
Set type: gene sets mined from supplementary tables of open-access papers
Resource: https://rummagene.com/

Genes (20):
VGF, AGO2, BAX, DVL2, RBM15B, FGF14, DZIP1, ADSS2, SMAD2, DNMT3A, GTF2H1, TGFB2, CACUL1, SSR1, NOP58, ETV1, VPS16, DYM, KANSL1L, NDUFS1
